Organism: Macaca mulatta
Source: Gene Ontology annotations
Aspect: molecular function
Further genes annotated only to more specific terms: 704
Evidence codes: IEA electronic annotation

Genes annotated directly: enables, IEA (14):
- PHOSPHO1 (phosphoethanolamine/phosphocholine phosphatase 1)
- RPS10 (ribosomal protein S10)
- ITPA (inosine triphosphatase)
- PRUNE1 (prune exopolyphosphatase 1)
- PPA1
- PRUNE2 (prune homolog 2 with BCH domain)
- NUDT10 (nudix hydrolase 10)
- JAG2 (jagged canonical Notch ligand 2)
- NUDT4 (nudix hydrolase 4)
- NUDT13 (nudix hydrolase 13)
- ALPL (alkaline phosphatase, biomineralization associated)
- NUDT3 (nudix hydrolase 3)
- LOC695959 (diphosphoinositol polyphosphate phosphohydrolase 3-beta)
- DCTPP1

GO term: pyrophosphatase activity
Catalysis of the hydrolysis of a pyrophosphate bond (diphosphate bond) between two phosphate groups.
Identifier: GO:0016462
Parent terms: is a hydrolase activity, acting on acid anhydrides, in phosphorus-containing anhydrides
Child terms with annotated genes: diacylglycerol diphosphate phosphatase activity (3); acylphosphatase activity (3); apyrase activity (4); exopolyphosphatase activity (1); inorganic diphosphate phosphatase activity (4); dinucleotide phosphatase activity (6); diphosphoinositol-polyphosphate diphosphatase activity (5); UDP-sugar diphosphatase activity (2); bis(5'-nucleosyl)-tetraphosphatase activity (3); coenzyme A diphosphatase activity (5); nucleoside diphosphate phosphatase activity (18); ribonucleoside triphosphate phosphatase activity (649); ADP-sugar pyrophosphatase activity (1); DNA 5'-adenosine monophosphate hydrolase activity (1); mRNA 5'-diphosphatase activity (1); bis(5'-adenosyl)-hexaphosphatase activity (2); bis(5'-adenosyl)-pentaphosphatase activity (1); nucleoside triphosphate diphosphatase activity (12); adenosine-tetraphosphatase activity (1); ADP-ribose diphosphatase activity (7); bis(5'-adenosyl)-triphosphatase activity (3); CDP-glycerol diphosphatase activity (1); thiamine triphosphate phosphatase activity (1); inorganic triphosphate phosphatase activity (2); GDP-mannose hydrolase activity (1); isoprenoid diphosphate phosphatase activity (4); RNA NAD-cap (NMN-forming) hydrolase activity (1); DNA-3'-diphospho-5'-guanosine diphosphatase activity (1); mRNA 5'-triphosphate monophosphatase activity (1); 5'-(N(7)-methyl 5'-triphosphoguanosine)-[mRNA] diphosphatase activity (1); 5'-(N(7)-methylguanosine 5'-triphospho)-[mRNA] hydrolase activity (4)
